Kinase: PRKY (protein kinase Y-linked (pseudogene))
Species: Homo sapiens
Database: KEA3, ARCHS4.coexp library
Content: genes co-expressed with the kinase across public RNA-seq samples

Co-expressed genes (300):
ANKRD36B, ZAP70, AP4S1, GLB1L3, TCEANC2, P2RY8, RNF125, HYKK, CCDC169, CD6, ABCA9, USHBP1, PCSK7, INPP5D, ARL17B, GTF2IRD2, MORN3, ITK, HELB, SUZ12P1, MRPS17P1, TRIM38, EFCAB3, PYHIN1, NPAP1,
NOTO, STMND1, PPP5D1P, SLC24A4, PKD1L2, LRRC36, ZNF19, HTN1, HEMK1, SNX29P2, ZNF99, CFAP92, TLCD2, XKR5, IZUMO2, SPIRE2, SFI1, ACAP1, RNF222, ZNF486, TIGD1, SACK1F, TMEM212, CA5B, MTFMT,
BCORP1, RIPOR2, SLC1A6, MCF2L2, CNR2, IDO2, HNRNPA1P54, BTN3A1, ZNF843, EPC1, GLIPR1L2, XRCC2, KLRD1, MEFV, NUGGC, INSL6, ZNF101, WTIP, ZNF774, OTUD6A, HLA-L, MDM4, ZNF506, CFAP74, F2RL3,
TXK, WFDC1, ANKRD36, TMEM116, ZNF626, CARD14, ZNF490, SLFN12L, CRLF3, ATP1A4, MYCBPAP, RNF166, CABP4, ACOT11, DOCK8, TMEM78, SFXN2, GYG2P1, CEACAM22P, CATSPERG, CLEC2D, MTCO1P25, GPR82, NOS1, P2RX5-TAX1BP3,
PCDHGA6, TMEM213, PSPN, RHOH, PGBD4, MPV17L, PDCD6IPP2, C5AR2, UTY, MOGAT3, ZNF382, ASPA, DDX3Y, TCF23, SP110, TSPAN10, CFAP69, CCDC38, GALR1, KCNJ14, AGO3, FUT2, FBXW12, ODF2L, CARD8,
PARP15, KMT2E, ITGAL, CATSPERB, GABPB2, ZNF716, CYP3A43, FOXL2NB, KCTD19, PTGES3L, MAS1, FBXO48, STPG1, ZBTB8B, NLRP1, RPS4Y1, HCAR1, CHST12, SP100, PDZD7, LCTL, BCAS4, SP140L, RPS6KA5, CFLAR,
ARHGAP15, LRRC74B, ZNF554, ZNF726, CLN3, ZNF264, SCLY, ARL11, KDM5D, HRH4, EFCAB12, OLA1P3, SYTL1, CD3E, TOGARAM2, TXLNGY, NOS2P3, ASB18, RPS6P20, LHFPL5, NPFFR1, DMAC2L, ZNF557, OR7D2, SCART1,
SH2D3A, LRRC57, ZNF713, SLC26A8, TRABD2A, FBXL20, PTPRC, ZNF527, ADGRD2, CATIP, AKNA, ZC3H12D, PLA2G4C, ZNF431, ZNF684, SPATA6L, PRSS27, FAM221A, ZNF320, CASP10, N4BP2L2, FLT3LG, FBXO24, PARP8, CCDC150,
INTU, PCDHA4, SLC71A3P, USP9Y, PCDHB1, BNIP3P28, IRF1, ZNF471, CYP20A1, FAM227A, RILPL1, MDS2, ZNF8, SEMA4D, LMBR1L, ZBTB3, ZBTB25, AMD1P4, IKZF1, TAF8, MAP4K1, TSLIG3C, PCBD2, BCL11B, TNRC6B,
KCNJ5, IL12RB1, GTF2IP7, OLA1P2, B2M, ZNF969P, POLN, ZNF665, ZNF793, SLC25A45, WHAMM, PCDHGA8, NLRC3, ANKRD44, RBM22P2, MTND4P30, DAPK2, DMC1, RORA, ZNF674, WHAMMP3, OPRD1, EIF1AY, ZNF891, FAM228B,
ZNF785, INGX, ZNF814, SLC14A2, RPL21P135, TRAJ19, KIR3DX1, U2AF1L4, NIBAN3, RRN3P1, TCAF2, ZNF37BP, ZNF383, CYP27C1, NXNL2, ZNF556, ZNF154, FGD2, STK17B, TMC8, TFAP4, UVSSA, PLEKHM1P1, LINC02210, ARID4A,
RHBG, DDX50P1, CA5A, POU5F2, ZNF766, ARID4B, HTRA4, CASP8, GK5, KIF6, CCDC30, CFAP221, NLRP12, ZBTB8A, SLC52A1, SPDYE21, TMEM266, CCDC122, CYB5R5, RAD51D, PDE4C, PDE11A, CATSPER2, TRIM73, SHISAL2A
